Organism: Mus musculus
Source: miEAA, miRBase Seed family mature

microRNAs (1):
- mmu-miR-12187-3p

microRNA set: UCAUUCA
